Compound: PD233749
Species: Homo sapiens
Database: Probes & Drugs

Targets (8):
- AGTR1 (angiotensin II receptor type 1): biochemical pActivity 4.82
- NPC1 (NPC intracellular cholesterol transporter 1): biochemical pActivity 5.2
- FFP: biochemical pActivity 4.05
- RORC (RAR related orphan receptor C): biochemical pActivity 5.2
- KMT2A (lysine methyltransferase 2A): biochemical pActivity 4.85
- ECE2 (endothelin converting enzyme 2): biochemical pActivity 4.45
- HSP90AA1 (heat shock protein 90 alpha family class A member 1): biochemical pActivity 4.61
- MEN1 (menin 1): biochemical pActivity 4.85
